GOBP_NEGATIVE_REGULATION_OF_CELL_ADHESION_MEDIATED_BY_INTEGRIN
Mus musculus, MSigDB 2026.2.Mm, GO biological process

negative regulation of cell adhesion mediated by integrin

Exact source: GO:0033629

Members (14):
- Acer2 (alkaline ceramidase 2)
- Cyp1b1 (cytochrome P450, family 1, subfamily b, polypeptide 1)
- Efna1 (ephrin A1)
- Epha2 (Eph receptor A2)
- Hrg (histidine-rich glycoprotein)
- Jam3 (junction adhesion molecule 3)
- Muc1 (mucin 1, transmembrane)
- Nexmif (neurite extension and migration factor)
- Ptk2 (PTK2 protein tyrosine kinase 2)
- Ptpn11 (protein tyrosine phosphatase, non-receptor type 11)
- Serpine1 (serine (or cysteine) peptidase inhibitor, clade E, member 1)
- Snai2 (snail family zinc finger 2)
- Swap70 (SWA-70 protein)
- Wnk1 (WNK lysine deficient protein kinase 1)
